# PMC12867126-NIHMS2139346-supplement-Supplementary_Table_S1.pdf-21-EMX2_EMX2

Organism: Homo sapiens
Source: Harmonizome dataset Rummagene Transcription Factor Associations 2026
Set type: transcription factor
Association: gene-transcription factor associations from automated text-mining of biomedical literature
Measurement: association by text-mining

Genes (39):
- MPP1 (MAGUK p55 scaffold protein 1)
- ADGRF4 (adhesion G protein-coupled receptor F4)
- BPI (bactericidal permeability increasing protein)
- STMN2 (stathmin 2)
- CBLN2 (cerebellin 2 precursor)
- GRPR (gastrin releasing peptide receptor)
- HS3ST5 (heparan sulfate-glucosamine 3-sulfotransferase 5)
- PACRG (parkin coregulated)
- TSPAN6 (tetraspanin 6)
- MLH1 (mutL homolog 1)
- HSPH1 (heat shock protein family H (Hsp110) member 1)
- TNFSF11 (TNF superfamily member 11)
- NPY4R (neuropeptide Y receptor Y4)
- HPSE2 (heparanase 2 (inactive))
- CLDN15 (claudin 15)
- GLOD5 (glyoxalase domain containing 5)
- HSD11B2 (hydroxysteroid 11-beta dehydrogenase 2)
- IL34 (interleukin 34)
- NCKAP5 (NCK associated protein 5)
- CEACAM8 (CEA cell adhesion molecule 8)
- SPATC1L (spermatogenesis and centriole associated 1 like)
- CHODL (chondrolectin)
- AKAP4 (A-kinase anchoring protein 4)
- ARL11 (ARF like GTPase 11)
- TCF7 (transcription factor 7)
- NHERF4 (NHERF family PDZ scaffold protein 4)
- RUNDC3A (RUN domain containing 3A)
- LY6G6C (lymphocyte antigen 6 family member G6C)
- LRRC43 (leucine rich repeat containing 43)
- RLN2 (relaxin 2)
- CHN2 (chimerin 2)
- DPYSL5 (dihydropyrimidinase like 5)
- CAPN6 (calpain 6)
- THSD7B (thrombospondin type 1 domain containing 7B)
- ATP9A (ATPase phospholipid transporting 9A)
- HOXA3 (homeobox A3)
- SLC22A2 (solute carrier family 22 member 2)
- WNT6 (Wnt family member 6)
- PNLIPRP1 (pancreatic lipase related protein 1)

Study: PMC12867126
